Set: SCC25 UPPER AERODIGESTIVE TRACT
Species: Homo sapiens
Database: Enrichr library Cancer Cell Line Encyclopedia
Set type: genes highly expressed in a cancer cell line relative to other lines
Resource: https://portals.broadinstitute.org/ccle/home

Genes (101):
- ABCC9 (ATP binding cassette subfamily C member 9)
- ADRA2B (adrenoceptor alpha 2B)
- ALOX12 (arachidonate 12-lipoxygenase, 12S type)
- ANO1 (anoctamin 1)
- BDKRB2 (bradykinin receptor B2)
- BNC1 (basonuclin zinc finger protein 1)
- C13ORF41
- C7orf57 (chromosome 7 open reading frame 57)
- CALML3 (calmodulin like 3)
- CASQ2 (calsequestrin 2)
- CCDC190 (coiled-coil domain containing 190)
- CCN6 (cellular communication network factor 6)
- CERS3 (ceramide synthase 3)
- CFAP251 (cilia and flagella associated protein 251)
- CLCA2 (chloride channel accessory 2)
- CNGB1 (cyclic nucleotide gated channel subunit beta 1)
- COL17A1 (collagen type XVII alpha 1 chain)
- COL22A1 (collagen type XXII alpha 1 chain)
- CORO6 (coronin 6)
- CSF2 (colony stimulating factor 2)
- CSPG4 (chondroitin sulfate proteoglycan 4)
- CTSK (cathepsin K)
- CXCL10 (C-X-C motif chemokine ligand 10)
- CXCL11 (C-X-C motif chemokine ligand 11)
- DEFB118 (defensin beta 118)
- DNAH17 (dynein axonemal heavy chain 17)
- DNTTIP2 (deoxynucleotidyltransferase terminal interacting protein 2)
- DR1 (down-regulator of transcription 1)
- DRC11 (dynein regulatory complex subunit 11)
- DSC3 (desmocollin 3)
- DSG3 (desmoglein 3)
- DUOX1 (dual oxidase 1)
- DUOX2 (dual oxidase 2)
- DUOXA1 (dual oxidase maturation factor 1)
- DUOXA2 (dual oxidase maturation factor 2)
- FADD (Fas associated via death domain)
- FDCSP (follicular dendritic cell secreted protein)
- FOLR3 (folate receptor gamma)
- GARIN5A (golgi associated RAB2 interactor 5A)
- GBP1P1 (guanylate binding protein 1 pseudogene 1)
- GBP6 (guanylate binding protein family member 6)
- GJB5 (gap junction protein beta 5)
- GJB6 (gap junction protein beta 6)
- GPR50 (G protein-coupled receptor 50)
- GPR68 (G protein-coupled receptor 68)
- IL1A (interleukin 1 alpha)
- IL20RB (interleukin 20 receptor subunit beta)
- IL36G (interleukin 36 gamma)
- IRX4 (iroquois homeobox 4)
- ITGB6 (integrin subunit beta 6)
- KCNJ15 (potassium inwardly rectifying channel subfamily J member 15)
- KCNS1 (potassium voltage-gated channel modifier subfamily S member 1)
- KRT14 (keratin 14)
- KRT16 (keratin 16)
- KRT31 (keratin 31)
- KRT5 (keratin 5)
- KRT6A (keratin 6A)
- KRT6B (keratin 6B)
- KRT75 (keratin 75)
- LAMC2 (laminin subunit gamma 2)
- LOC100130264
- LOC100506731
- LOC100507033
- LOC157381
- LOC440173
- LOC643650
- LYLDT1 (lysosomal-lipid droplet tether 1)
- MMP13 (matrix metallopeptidase 13)
- MMP9 (matrix metallopeptidase 9)
- MRGPRX3 (MAS related GPR family member X3)
- N4BP1 (NEDD4 binding protein 1)
- NECTIN1 (nectin cell adhesion molecule 1)
- NR2E1 (nuclear receptor subfamily 2 group E member 1)
- PDPN (podoplanin)
- PER1 (period circadian regulator 1)
- PKP1 (plakophilin 1)
- PMFBP1 (polyamine modulated factor 1 binding protein 1)
- PML (PML nuclear body scaffold)
- PNLIPRP3 (pancreatic lipase related protein 3)
- PTGS1 (prostaglandin-endoperoxide synthase 1)
- PTHLH (parathyroid hormone like hormone)
- PWRN2 (Prader-Willi region non-protein coding RNA 2)
- RAD23A (RAD23 nucleotide excision repair protein A)
- RNASE7 (ribonuclease A family member 7)
- RTP3 (receptor transporter protein 3)
- SACK1A (scaffolding CK1 anchoring protein A)
- SLC31A2 (solute carrier family 31 member 2)
- SLC7A8 (solute carrier family 7 member 8)
- SOX15 (SRY-box transcription factor 15)
- SPATA1 (spermatogenesis associated 1)
- TEX55 (testis expressed 55)
- TLL1 (tolloid like 1)
- TMEM204 (transmembrane protein 204)
- TMPRSS11D (transmembrane serine protease 11D)
- TP53AIP1 (tumor protein p53 regulated apoptosis inducing protein 1)
- TP63 (tumor protein p63)
- TREM2 (triggering receptor expressed on myeloid cells 2)
- TTLL11 (tubulin tyrosine ligase like 11)
- TYMP (thymidine phosphorylase)
- ZNF474 (zinc finger protein 474)
- ZP4 (zona pellucida glycoprotein 4)
